# coronary artery disease

Organism: Homo sapiens
Source: Harmonizome dataset DISEASES Text-mining Gene-Disease Association Evidence Scores
Set type: disease
Association: gene-disease associations from automated text-mining of biomedical literature
Measurement: association by text-mining

An artery disease that is characterized by plaque building up along the inner walls of the arteries of the heart resulting in a narrowing of the arteries and a reduced blood supply to the cardiac muscles. (Human Disease Ontology, DOID_3393)

Genes (1332):
TNNT2, ACE, ITGA2B, TNNI3, PLAT, APOB, CRP, MB, AMH, COG2, PIK3C2A, APOA1, LPA, PLG, INS, CETP, NOS3, NPPA, SERPINC1, APOE, F3, KNG1, SOD2, LDB3, ETV3,
SELP, VWF, IL6, SERPINE1, AKT1, F7, PON1, UBAP1, GJA1, NPPB, APOC3, LPL, ALB, CKB, F2, LDLR, PCSK9, MMP9, APOA2, GOT2, HMGCR, PLA2G7, FABP3, CKMT1A, TNF,
CASP3, CKM, CKMT2, LDHA, CKMT1B, REN, CYP2C19, ICAM1, CAT, PPBP, MPO, VASP, PAPPA, EDN1, BAX, PLN, DNAH8, F5, GATA4, SERPINF2, GPX1, GPX5, GPX4, GOT1, VEGFA,
CXCL12, CD40LG, CD34, MMP2, AGT, PF4, PTGS2, MGAM, LDHAL6B, APOA5, F2R, PLA2G1B, SMUG1, USF1, FGF2, CCL2, ADM, LDHAL6A, LCAT, MTHFR, CST3, ITGB3, HMOX1, PROM1, AGTR1,
SELE, ABCA1, VCAM1, TIMP1, IL1B, HBA2, DNTT, LDHB, TFPI, HBA1, SIX4, IGF1, LEP, IL10, LDHC, F8, RETN, HTRA2, NR3C2, ADRB1, MMP1, TGFB1, HIF1A, SULT4A1, TSPO,
TLR4, GDF15, OLR1, EDNRA, ATP12A, ATP4A, ANXA5, F12, LGALS2, PON2, KIF6, KDR, CHD1L, STAT3, ANGPT1, DECR1, PGF, TBXAS1, GP6, THBD, PROS1, FN1, PPARG, MYH6, MTTP,
SCARB1, HMGB1, PYGB, RYR2, PYGL, HP, HPR, DLL1, ADCY2, ABCC9, SCAI, PRRC2A, PYGM, MMP3, PPARA, HSPD1, TMSB4X, ITGA2, IRF6, PLAU, HLA-DOB, FGF1, NPR1, GUCY2C, GGT1,
ADORA1, CXCL8, PSMA6, ITGAM, ESR1, ALOX5AP, HSPA4, ATP2A2, CDH5, CTF1, APOA4, PLTP, SLC8A1, POU2F3, PARP1, KMT2A, DSE, EFS, PON3, MLX, PDE5A, SHBG, MEF2A, PPIG, MYDGF,
LIPC, ADRB2, ALDH2, MEF2C, JUN, PTGS1, POMC, CP, GRK2, BTN2A1, CMA1, NPPC, IGLV2-14, BBS2, THBS4, CD79A, LATS2, PTGIR, ZNF667, IGLV2-8, ERAS, FGB, GCG, SAA1, C5AR1,
GJA4, MME, NUTM1, F9, DPP4, GSR, IL18, GAP43, PER2, TXN, TBXA2R, SPINK5, ACE2, SELL, EXTL1, MYH15, CPB2, SPP1, TNFRSF11B, LTA, MTHFD1L, CD36, TRIP12, KCNJ8, BCL2,
NCR3, INTS11, TPTE, TERF2, LIPG, TAC1, GOLPH3, AAAS, NPY, GP1BA, SHC2, PNMA2, GLB1, GET4, CAV3, NGF, TIMP4, PER1, SOD3, CYBA, KHK, TIMP2, FADS1, TAS2R50, KCNJ13,
NT5E, SMAD2, CS, THUMPD1, FLT1, CELSR2, TPM1, SAP18, CASQ2, CALCA, MGP, MAPK14, CD1C, TXNL4B, FTL, FTH1, PHACTR1, GNB3, PTGIS, PSRC1, PRIMA1, LDLRAP1, CCN2, BNIP3, AVP,
CXCL16, CASQ1, PPIF, CD68, CARD17P, JAK2, CYP7A1, F13A1, AIRE, CALM1, KCNJ11, EPO, GPANK1, GHRL, SORT1, MMP14, MPIG6B, FADS2, RAMP2, CCR2, TNC, CD40, PROCR, GSK3B, MAPK3,
BRAP, HSPA1A, C1QTNF12, MMP8, GSTA4, MBTPS1, TF, PTCRA, FABP2, TLR2, FGA, BDKRB2, ABCG5, F10, MIF, MLC1, CAST, CA5B, CREM, UTS2, GSTA1, GSTA3, NONO, GSTA2, FBXO42,
CILP2, ESAM, HAND2, PTH, CTH, NOS2, SCN5A, GAPDH, COG1, MYL3, CYP2C9, ATP1A1, SEBOX, TGM4, OR13G1, TRPV1, HAND1, CTSD, CD4, HPSE2, APOH, SELPLG, APOC4, CALM3, IL33,
ADRB3, CALM2, ZNF627, VEGFB, FBXL20, IL1RN, TXNL1, PTGDS, SAMD11, RAMP3, MACO1, HBD, C3, IGLV3-9, PCLAF, ELANE, CRYAB, ALPL, ARL6IP5, LARS1, ALPP, DNASE1, SULT2A1, ADAMTS13, CA3,
TH, S100A1, FOS, ALPG, KLK1, WDR12, ELP1, PLA2G2A, FGG, ACSL1, PER3, CHD1, PPAN, MYL2, NOTCH1, ABCG8, SIRT1, IDH2, MCAM, NFKBIA, ATG4C, PLA2G10, JKAMP, AGER, CTNS,
TFG, ADA, CD59, CLEC3A, HCN4, FBL, SERPINA5, BCL2L1, CLEC2B, NFKBIL1, BDKRB1, KIF2C, FDPS, MDH2, THBS1, ENPP1, ADO, TNFRSF1A, ALOX5, APLNR, CDKN2B, NPC1L1, LRP8, CALCRL, PDGFA,
AIFM1, CADM1, HBB, GLA, MDH1, SAR1A, SMAD3, BECN1, CLEC10A, BMS1, RAMP1, RAP2B, PDYN, APOC1, FAT1, TNFSF4, CASP9, PPT1, NKX2-5, ADD1, FBLL1, RAB1B, APOC2, TDRD10, NOX4,
ABO, CBS, AHSG, LST1, LCN2, MLYCD, NAP1L2, THAP5, CCR5, SERPINA4, ARF3, PCSK7, KRT3, NDUFS4, EIF2AK3, GUSB, MIB2, ADH1B, NSD2, CYP3A4, ZBTB48, ACTB, CYP11B2, GLP1R, STAT1,
LPAL2, SAA2, FBLIM1, NAMPT, DRC11, ZNF185, MYOCD, IL2, OR10T2, COL18A1, MTARC1, SLC27A4, PROKR1, MON2, CCL13, ACTG1, CASP8, COL1A2, CD63, EPOR, ENTPD1, TP53, CEL, TIMP3, MMP7,
MMP12, PIK3CG, FGF4, CPN1, SLC71A1, UBR5, GRN, ADH1A, ACAP3, LOX, MET, EPHA4, ANGPT2, TBPL1, CXCR4, KLKB1, ATIC, NR1H4, P2RY12, CYGB, AK1, MTOR, CTSB, SRC, LGALS3,
CAV1, KCNJ2, SERPIND1, THY1, TCF21, MIA3, ARL15, AHR, NPR3, RNASEH2A, BAZ2B, ST6GALNAC4, GSTM2, MMP13, NANP, SERPING1, SCARB2, PBX4, UCN, DCPS, TYW3, VAMP8, HGF, MAEA, LCK,
CSF3, APOBR, OR4F29, MYD88, PPP1R12A, GORASP2, HLA-DRA, WAPL, FASLG, EXOSC4, FPGT, F2RL3, S100B, CYP2J2, TBX5, VCL, RALGDS, ADRA1D, TNFRSF4, IL1A, ESR2, NACAD, CD151, ADORA2B, TTR,
CR1, USO1, ADAMTS7, BRINP3, MAD2L2, RYR1, PFKM, HSPB7, GCLC, GJC1, SCD, ADORA3, FUT2, CHD3, EGR1, COX5A, LRSAM1, TNFRSF1B, MIR21, SLC9A1, EGLN3, GCLM, CLPS, KLK3, LARP6,
ECHDC3, DNAJC5B, PLIN1, KIF9, HFE, HRG, SERPINB6, FOXD3, DNASE2B, MYBPHL, UBE2Z, ABCB1, GNB1, FSTL4, ADAMTS1, PRAMEF20, FXYD1, DGKZ, FBXO2, CD44, OR10K2, ARRB1, AKR1B1, NOL9, MEGF6,
CNR1, APOM, CSF2, WASH7P, SPSB1, SPARC, EEF1A2, WASHC1, TMBIM1, NANOG, DYNLL1, WASH6P, EPHX2, UCP3, CXADR, PSMC6, XIAP, DBT, ACP3, TRIB1, KCNA4, SCNN1D, MAPT, KCNMA1, SDC4,
MYOM2, ZNF208, DAXX, SERPINA6, CHIA, P2RY1, PALLD, FOXG1, CCL5, ARHGAP30, PRSS21, LMNA, CX3CR1, MAPKAPK2, ATP10D, BCHE, ADRA1A, BGN, S100A9, RHOA, PTEN, RPS6KB1, INA, CLCN6, FSTL1,
ANG, ZNF335, TAB1, IGLV5-48, ILF3, PCNA, CA2, SECISBP2, IGLL5, FOXJ2, LXN, SLC17A4, PATE1, PTP4A1, ARHGEF16, IL31RA, PTGES, KCNAB2, MBL2, GPIHBP1, CFAP74, CAPZA3, SGSM2, TNNT1, KIF1B,
MAPK1IP1L, ILK, IGFBP1, RER1, MAP3K5, CCNA2, ZPR1, SMAD7, P2RX3, S1PR3, ADRA1B, STXBP5, ACADS, TNFRSF14, FDFT1, CSN1S1, LTA4H, MYLK, BSG, HTR1B, MMD, SYT1, PXDN, HNF1A, NRG1,
THPO, SIX5, OR10A4, SRI, NR1H3, OR10K1, DDIT3, CFD, R3HDM2, C12orf43, RRP12, SENP2, PPARD, GHSR, FAM174A, MAK16, UCP2, MTR, RPIA, RRM2, EPHA6, TTN, SLC25A3, IGFBP3, ACVR1B,
CTSG, TFAM, ACOT7, BLVRA, GJA5, ISL1, COLQ, TREML4, SREBF2, ADIPOR1, DBH, TES, ZFHX3, ABCG1, SLC6A2, ABCC8, EED, NVL, PTH1R, PLA2G12A, PGRMC1, EDN3, ZFYVE9, SRF, SLC6A15,
LIMS2, CXCL10, AQP7, G6PD, ST6GALNAC3, CYP4F2, FOXO1, EDA, C1QTNF9, MIR210, APOO, DCN, MARCHF11, MRPL51, ST6GALNAC5, NAA50, PCOLCE, GSTT4, FRMPD1, HES2, GSTT1, LIG3, VCAN, CSRP3, SCN3B,
IL6R, SCYL3, PDE4D, OGDH, TBX15, UAP1, AMY2A, TUBGCP4, NFATC4, PKLR, CAND2, ECE1, HLA-E, NPS, HEY1, HABP2, TRIM25, ALDH4A1, WASF3, ALG14, ASIC3, LPCAT3, CYSLTR2, GLRX, KCNE2,
IL18BP, ABRAXAS2, NDUFS7, IARS1, SCGB1D2, AFG2A, VKORC1, FBXL17, NES, XDH, ZNF101, C4A, TLCD4, ADM2, AKR7A3, SMTN, RERE, HLA-DMA, ANGPTL4, PLA2G5, GLS, TRIM37, LIMS3, BMP2, AMPD1,
INSIG2, ARRB2, CHGA, BAD, PTGDR, OLFML3, PRAMEF9, AMD1, SIRPA, DPF2, CD163, SOAT1, SDC1, CDH4, SLC36A3, TNFRSF25, LIPE, LRRC32, DVL1, LEPR, IGLV9-49, NALF2, BCL2L11, MANEAL, THBS2,
HNRNPUL1, HNRNPU, ARG1, PEX10, BDNF, KCNA5, ORC3, SAMD4B, MAPK8, MEN1, MAP4, MYEF2, MIA, NDST4, CD93, FGF21, ATP1A1-AS1, CAMK2G, FOXP3, TOR2A, HRH1, SCN4A, NLE1, DDAH2, CX3CL1,
JPH2, TBCE, CLEC16A, ABCC6, ADRA2B, PPARGC1B, SERP1, CSN3, S1PR2, JAG1, PPIA, SCRN3, CXCL9, DNM1L, EDN2, NFE2L2, SLC9A6, SPAG9, WWC2, CCDC27, PHF12, SH2B3, ROCK1P1, MIR186, MYH11,
CBY3, KCNQ1, CELA2A, TCF7L2, PIK3CB, RIPK1, TAGLN, GH1, TRIM72, CCDC85B, PNPLA2, OR10R2, FTO, CDIPT, CTSS, NKX6-2, FANCB, PEAR1, PTPN3, INIP, AP1G2, CTSC, NADK, CERS5, FGD1,
CKLF, TCF7, HHIPL1, KCNH2, GSTM1, ALOX15, LAP3, EPHA2, GALNT2, CCL7, PDE4A, SLC17A5, UFM1, NAT10, ITGB1BP2, MRC1, DTNA, ANGPTL3, IDH1, HSP90AA1, BUD13, ELSPBP1, NDUFB5, HPGDS, HSPA8,
CBY1, CYP2B6, GDA, MYL12B, PLA2G6, TXNIP, RBP4, KLHL17, NOX1, BET1, HMGA1, CDH2, CILK1, RCAN1, MARS1, ROCK1, LYZ, SMTNL1, KCNMB1, PTMS, PLCL1, AKAP10, PIDD1, ITGAL, LBP,
NTS, TBX1, FABP4, P2RX4, PCYOX1, CYFIP2, AARD, EXT1, PKM, ECEL1, CALR, PARP15, CNOT1, ACTC1, NCBP1, ADM5, SACS, NPTXR, SORD, ROS1, IL2RA, HCAR2, ATP5F1D, STN1, RHOF,
ZNF202, PDCD4, AADACL3, RORB, MIR133B, MAPKAPK3, ADIPOR2, MRS2, RIPK4, CAMK2N2, FRG2B, MED29, ADGRG6, NR3C1, UBR1, POU2F1, PRAC1, MIXL1, CORO1B, MAP9, DNAJC16, RAC3, MASP2, CACNA1B, HDAC9,
GFM1, MESP1, CACNG1, ADCY6, CYP2C8, CYREN, TNNI1, RRM1, TAF1, MSTO1, DNTTIP2, KLK15, RAC1, BMP2K, SLC30A2, SLC7A5P2, CUTA, KCNJ12, ENHO, SRY, STPG1, HSH2D, HSPE1, CREB1, SREBF1,
TCHP, VTA1, CYP1A2, TBL1Y, S100A8, CLOCK, ANO7L1, RPS6, IKBKB, EHMT1, FGFR1, SELENOS, LAG3, ROCK2, IRX4, PDK2, BMP1, CEP104, CLEC3B, NGFR, PABPC4, ABCG2, DRG2, GSN, ATAD3C,
CACNA1C, ALLC, CXCR2, RDX, NLRP3, FLNA, ISX, ECI1, GNAQ, PPP3R1, PLA2G4A, PDGFB, PDGFD, HLA-DQB1, IRX2-DT, PLD2, PRMT8, OPA1, KCTD1, CD9, HRAS, TRPC4, MAP2, CIITA, CCDC33,
RD3, SLC9A2, MSR1, GLS2, CCL3, LRRFIP1, HTR3A, GPR78, FABP6, XAGE2, EIF2B5, WRNIP1, AAMP, PARVB, C18orf54, HMMR, IFITM3, ZNF85, NEBL, KLF5, LPP, ZNF92, TPT1, ADAMTS3, TUBA1A,
ATP6V0A4, ADAMTS4, STARD8, HLA-A, ATP6V0A1, PTPA, DDA1, DCT, DNAJC5, LDB2, FGL1, TCIRG1, HLA-DPB2, UPF1, BRD4, ATP6V0A2, SGSM3, ST20, GRB7, ITGA4, CELF4, GGT2P, PRSS30P, ELP2, ATP5PF,
PITX1, MYBPC2, C1QTNF5, AKR7A2, AQP1, IGLV3-21, MYL12A, EEF2, CPB1, FKBP1A, PARP14, SPRED1, ATP2A1, RCOR1, ABHD2, LAX1, TRPA1, MED10, SGCG, LMNB2, KCNK6, TNKS2, FRMD6, COX6A2, ERG,
ELN, ADSS2, ARHGEF12, NME1-NME2, C16orf82, SLC4A4, GCKR, NMU, VAV3, DUOX1, IGLV5-52, KLF10, IL34, ARL5A, DUOX2, SUPT20H, FCGR2A, HVCN1, DOCK11, MECOM, HM13, ITIH4, RARS2, OR13F1, PCDHA10,
ABCA7, SULT1A2, KRT31, NME2, BCO1, CAVIN4, MSN, CBARP, LY86, TNKS, PDHX, SERPINA12, TXNDC17, ASIC1, PRDM2, NR1I2, HYLS1, RPE65, MYBPC3, WIPF2, COX6A1, MARCHF1, CA6, GSTCD, NACA,
CDK11A, GLG1, EFNA5, PYY, PSME4, SERPINA3, SORBS2, NFAT5, ENPEP, WNT11, MON1A, HCK, BMPER, MMP23B, TLL1, MORF4, PDXK, FBXW10B, RINL, STAB2, FAM3C, MMP28, POSTN, SEPTIN2, DDAH1,
TNFRSF12A, PRDX3, TXLNA, MIER1, COL4A1, COL3A1, PLEKHN1, IRF1, ERVW-1, SLC5A4, RRAS2, MEMO1, PDZK1, ST7L, HSPBP1, HCCAT5, TAS1R1, NPAS2, F11, FBF1, NOX5, CXCR3, PLGLB1, CASP8AP2, RARRES2,
GABARAPL1, ATP1B2, F13B, NPFF, GREM2, PF4V1, JAML
